SCG3
Homo sapiens, miEAA, NPInter mature

microRNAs (12):
hsa-miR-1248, hsa-miR-129-2-3p, hsa-miR-1303, hsa-miR-221-3p, hsa-miR-3144-3p, hsa-miR-374b-3p, hsa-miR-4312, hsa-miR-491-3p, hsa-miR-576-3p, hsa-miR-577, hsa-miR-579-3p, hsa-miR-875-3p
